# pyruvate dehydrogenase (acetyl-transferring) kinase activity

Organism: Macaca mulatta
Source: Gene Ontology annotations
Aspect: molecular function
Evidence codes: IBA biological aspect of ancestor; IEA electronic annotation

Catalysis of the reaction: ATP + L-seryl-[pyruvate dehydrogenase E1 alpha subunit] = ADP + H+ + O-phospho-L-seryl-[pyruvate dehydrogenase E1 alpha subunit].

Genes annotated directly (6):
- A0A5F7ZRZ2: enables, IBA
- BCKDK (branched chain keto acid dehydrogenase kinase): enables, IBA
- PDK3 (pyruvate dehydrogenase kinase 3): enables, IEA; IBA
- PDK1 (pyruvate dehydrogenase kinase 1): enables, IEA; IBA
- PDK2 (pyruvate dehydrogenase kinase 2): enables, IEA; IBA
- PDK4 (pyruvate dehydrogenase kinase 4): enables, IBA; IEA

Identifier: GO:0004740
Parent terms: is a protein serine/threonine kinase activity
